Depressed nasal ridge (HP:0000457)
Homo sapiens, Enrichr library Human Phenotype Ontology

Set type: genes associated with a phenotype
Resource: http://www.human-phenotype-ontology.org/

Genes (79):
EPHX1 EDA2R TFAP2B CHRND BMPER BUB3 EDARADD RPS26 TMEM67 EDAR B9D1 NSD1 CEP290 GHR COL11A2 GATA1 ARID1B PIGL MKS1 RPGRIP1L RPS24 SMARCE1 RPGRIP1 NFIX PEPD
HDAC6 CC2D2A SNAP29 COL2A1 TCTN2 SKIC3 RPS29 RPL5 EDA SMARCB1 GLB1 B9D2 PRKAR1A RPS7 TWIST2 RPL15 TRAF6 RPL11 RMRP BUB1B ARID1A MAN2B1 BUB1 RPS19 PHGDH
RPS10 SKI PAX3 TMEM231 GABRD WDPCP ABCA12 PKHD1 PSAT1 ATRX TCTN3 RPL35A PRDM16 KCNAB2 EFNB1 PTPN11 CEP57 HSPG2 RPS17 RPL26 ALX4 CHRNA1 FAM20C PEX12 TMEM216
SMARCA4 CHRNG SOX11 PDE4D
